Organism: Bos taurus
Source: Gene Ontology annotations
Aspect: biological process
Evidence codes: IEA electronic annotation

Genes annotated directly (1):
- CDC20 (cell division cycle 20): involved in, IEA

Further genes annotated to more specific terms (2):
CDC27, ANAPC2

GO term: metaphase/anaphase transition of cell cycle
The cell cycle process in which a cell progresses from metaphase to anaphase as part of the cell cycle.
Identifier: GO:0044784
Parent terms: is a regulation of sister chromatid segregation; is a cell cycle phase transition
Child terms with annotated genes: metaphase/anaphase transition of mitotic cell cycle (2); metaphase/anaphase transition of meiotic cell cycle (1)
